GO term: programmed cell death involved in cell development
Species: Mus musculus
Database: Gene Ontology annotations
Description: The activation of endogenous cellular processes that result in the death of a cell as part of its development.
Identifier: GO:0010623
Parent terms: is a programmed cell death; is a cellular developmental process; part of cell development
Child terms with annotated genes: ectopic germ cell programmed cell death (9); retinal cell programmed cell death (3)
Aspect: biological process
Evidence codes: IBA biological aspect of ancestor; IDA direct assay; IEA electronic annotation; ISO sequence orthology; ISS sequence or structural similarity

Genes annotated directly (2):
- Dnase1l3 (deoxyribonuclease 1-like 3): acts upstream of or within, IDA (occurs in myoblast) PMID:12050166 | involved in, IBA
- Ntrk1 (neurotrophic tyrosine kinase, receptor, type 1): involved in, ISS; ISO; IEA

Further genes annotated to more specific terms (11):
Rhox5, Bax, Casp2, Fasl, Kit, Prkdc, Casp4, Il1a, Kitl, Slc4a7, Il1b
